protein import into mitochondrial matrix
Drosophila melanogaster, Gene Ontology annotations

The import of proteins with mitochondrial targeting sequence from the cytosol across the mitochondrial outer and inner membranes into the matrix via TOM-TIM23-PAM.

Identifier: GO:0030150
Synonyms: mitochondrial matrix protein import; protein transport into mitochondrial matrix; TOM-TIM23-PAM presequence matrix import pathway
Parent terms: is a protein transmembrane import into intracellular organelle; is a protein localization to mitochondrion; is a import into the mitochondrion; is a mitochondrial protein import pathway
Aspect: biological process
Evidence codes: IBA biological aspect of ancestor; IC inferred by curator; IEA electronic annotation; IMP mutant phenotype; ISS sequence or structural similarity; TAS traceable author statement

Genes annotated directly (13):
- CG11779 (uncharacterized protein): involved in, IEA; ISS; IBA
- CG32267 (uncharacterized protein): involved in, IC PMID:36517509
- CG34200 (uncharacterized protein): involved in, IC PMID:36517509
- CG8531 (uncharacterized protein): involved in, ISS
- Hsc70-5 (Heat shock protein 70 cognate 5): involved in, ISS
- mge (maggie): involved in, IC PMID:36517509; ISS; IBA
- Tim17b (Translocase of the inner mitochondrial membrane 17b): involved in, IMP PMID:21998726; IBA
- Tim17b1 (Tim17b1): involved in, IBA; ISS PMID:21998726
- Tim17b2 (Translocase inner membrane 17): involved in, IBA; ISS PMID:21998726; ISS PMID:8893850
- Tom20 (Translocase of outer membrane 20): involved in, IC PMID:36517509; IEA; IBA
- Tom40 (Translocase of outer membrane 40): involved in, TAS PMID:36517509; IEA; ISS; IBA
- Tom7 (Translocase of outer membrane 7): involved in, IC PMID:36517509; IEA; ISS
- tomboy40 (tomboy40): involved in, IEA; ISS; IBA

Genes annotated directly: involved in, ISS; IBA (6):
- CG12379 (uncharacterized protein)
- CG7394 (uncharacterized protein)
- CG8206 (uncharacterized protein)
- Roe1 (Roe1)
- Tom70 (Translocase of outer membrane 70)
- ttm50 (tiny tim 50)

Genes annotated directly: involved in, IEA; IBA (5):
tomboy20 CG1409 blp CG7382 CG4520

Genes annotated directly: involved in, IBA (8):
Tim17a1, Tim23, CG1724, CG32727, CG6878, ttm3, Tim17a2, ttm2
